Organism: Homo sapiens
Source: miEAA, NPInter precursor

microRNAs (2):
hsa-mir-148b hsa-mir-148a

microRNA set: ST6GALNAC6
